mmu-miR-214
Mus musculus, miRecords validated targets

Validated targets (2):
- Pou4f2 (POU domain, class 4, transcription factor 2): PMID 17490655
- Pten (phosphatase and tensin homolog): PMID 20548023
